# long-chain fatty-acyl-CoA biosynthetic process

Organism: Mus musculus
Source: Gene Ontology annotations
Aspect: biological process
Evidence codes: IBA biological aspect of ancestor; IEA electronic annotation; ISO sequence orthology

The chemical reactions and pathways resulting in the formation of a long-chain fatty-acyl-CoA any derivative of coenzyme A in which the sulfhydryl group is in a thioester linkage with a long-chain fatty-acyl group. A long-chain fatty acid has an aliphatic tail containing 13 to 22 carbons.

Genes annotated directly (4):
- Acsl1 (acyl-CoA synthetase long-chain family member 1): involved in, IBA; ISO
- Acsl4 (acyl-CoA synthetase long-chain family member 4): involved in, ISO
- Acsl5 (acyl-CoA synthetase long-chain family member 5): involved in, IBA; ISO
- Acsl6 (acyl-CoA synthetase long-chain family member 6): involved in, IBA; ISO

Genes annotated directly: involved in, IEA (6):
- Elovl1 (ELOVL fatty acid elongase 1)
- Elovl3 (ELOVL fatty acid elongase 3)
- Elovl4 (ELOVL fatty acid elongase 4)
- Elovl5 (ELOVL fatty acid elongase 5)
- Elovl6 (ELOVL fatty acid elongase 6)
- Elovl7 (ELOVL fatty acid elongase 7)

Identifier: GO:0035338
Synonyms: long-chain fatty acyl CoA biosynthetic process; long-chain fatty-acyl-CoA anabolism; long-chain fatty-acyl-CoA biosynthesis; long-chain fatty-acyl-CoA formation; long-chain fatty-acyl-CoA synthesis
Parent terms: is a long-chain fatty-acyl-CoA metabolic process; is a fatty-acyl-CoA biosynthetic process
